GOBP_TRNA_TYPE_INTRON_SPLICE_SITE_RECOGNITION_AND_CLEAVAGE
Homo sapiens, MSigDB 2026.2.Hs, GO biological process

tRNA-type intron splice site recognition and cleavage

Exact source: GO:0000379

Members (5):
CLP1, TSEN15, TSEN2, TSEN34, TSEN54
